# phospholipase C-activating opsin-mediated signaling pathway

Organism: Danio rerio
Source: Gene Ontology annotations
Aspect: biological process
Evidence codes: IDA direct assay

A phospholipase C-activating receptor G protein-coupled receptor signaling pathway that starts with an opsin being activated by a photon, and transmitting the signal through the Gq-mediated activation of phospholipase C (PLC). PLC hydrolyses phosphatidylinositol 4,5-bisphosphate (PIP2) into the second messengers inositol-1,4,5,-triphosphate (IP3) and diacylglycerol (DAG). The second messengers, including cGMP, activate channels that result in transmission of the light signal  through the synapses. Typical examples are rhabdomeric photoreceptors in the eyes of protostomes.

Genes annotated directly (1):
- opn4.1 (opsin 4.1): acts upstream of or within, IDA PMID:21966429

Identifier: GO:0030265
Parent terms: is a phospholipase C-activating G protein-coupled receptor signaling pathway; is a G protein-coupled opsin signaling pathway
